Organism: Homo sapiens
Source: Human Phenotype Ontology gene annotations

Genes with this phenotype in their diseases (1):
- TRPV4 (transient receptor potential cation channel subfamily V member 4): Metatropic dysplasia (ORPHA:2635, very frequent); metatropic dysplasia (OMIM:156530, 1/2); spondylometaphyseal dysplasia, Kozlowski type (OMIM:184252, 4/6)

Phenotype: Halberd-shaped pelvis
An anomalous radiographic appearance of the developing pelvis, in which the greater ischiadic noth (incisura ischiadica major) is shallow and the pelvis takes on the appearance said to resemble a halberd (a weapon especially of the 15th and 16th centuries consisting typically of a battle-ax and pike mounted on a handle).
Identifier: HP:0002826
Synonyms: Halberd-shaped pelvis bone
Parent terms: is a Abnormal pelvis bone morphology
